Phenotype: apodeme
Species: Drosophila melanogaster
Database: FlyBase phenotype annotations (phenotypic class, or the anatomical structure affected)
Description: A cuticular ingrowth of the exoskeleton, sometimes only a peg, frequently ridge-like, and often serving as a muscle attachment site. Does not generally correspond to superficial invaginations.
Identifier: FBbt:00005091
Parent terms: is a integumentary specialization
Child terms with annotated genes: larval apodeme (2); adult apodeme (4); abdominal apodeme (3)

Genes whose perturbation gives this phenotype (4):
- Col4a1 (Collagen type IV alpha 1): Col4a1<del.hs> (embryonic stage) PMID:8887326
- odd (odd skipped): odd<5> (embryonic stage) PMID:8905296
- ptc (patched): ptc<9> (ectopic, embryonic stage) PMID:8905296
- en (engrailed): en<54> (embryonic stage) PMID:8905296

Further genes annotated to more specific terms (5):
- Btk (Bruton tyrosine kinase)
- hh (hedgehog)
- Sec23 (Secretory 23)
- Sec24CD (Secretory 24CD)
- slp1 (sloppy paired 1)
